# embryonic/larval dorsal tracheal branch

Organism: Drosophila melanogaster
Source: Alliance of Genome Resources curated wild-type expression

Embryonic/larval trachea that branches dorsally from the dorsal trunk. It tracheates the dorsal epidermis and dorsal vessel. Each dorsal branch connects to the contralateral branch of the same tracheal metamere via the dorsal anastomosis.

Genes expressed here (46):
- apn (apnoia): (embryonic stage 16, immunohistochemistry) PMID:30645584; (embryonic stage 16, RNA in situ) PMID:30645584; 2 more
- btl (breathless): (embryonic stage 13, RNA in situ) PMID:9374395; (embryonic stage 14, RNA in situ) PMID:9374395
- Cda4 (Chitin deacetylase-like 4): (embryonic stage 16, RNA in situ); (embryonic stage 15, RNA in situ); 2 more
- CG11905 (uncharacterized protein): (embryonic stage 15, RNA in situ); (embryonic stage 16, RNA in situ); 2 more
- CG12206 (uncharacterized protein): (embryonic stage 15, RNA in situ); (embryonic stage 16, RNA in situ); 2 more
- CG12723 (uncharacterized protein): (embryonic stage 14, RNA in situ); (embryonic stage 16, RNA in situ); 2 more
- CG13049 (uncharacterized protein): (embryonic stage 13, RNA in situ); (embryonic stage 14, RNA in situ); 2 more
- CG14866 (uncharacterized protein): (embryonic stage 14, RNA in situ); (embryonic stage 13, RNA in situ); 2 more
- CG16786 (uncharacterized protein): (embryonic stage 16, RNA in situ); (embryonic stage 14, RNA in situ); 2 more
- CG16820 (uncharacterized protein): (embryonic stage 13, RNA in situ); (embryonic stage 16, RNA in situ); 2 more
- CG16959 (uncharacterized protein): (embryonic stage 15, RNA in situ); (embryonic stage 14, RNA in situ); 2 more
- CG17121 (uncharacterized protein): (embryonic stage 16, RNA in situ); (embryonic stage 14, RNA in situ); 2 more
- CG31523 (uncharacterized protein): (embryonic stage 14, RNA in situ); (embryonic stage 16, RNA in situ); 2 more
- CG32548 (uncharacterized protein): (embryonic stage 16, RNA in situ); (embryonic stage 14, RNA in situ); 2 more
- CG42749 (uncharacterized protein): (embryonic stage 13, RNA in situ); (embryonic stage 16, RNA in situ); 2 more
- conv (convoluted): (embryonic stage 16, immunohistochemistry) PMID:18817735
- Cyp313b1 (Cytochrome P450 313b1): (embryonic stage 14, RNA in situ); (embryonic stage 15, RNA in situ); 2 more
- cysu (Curly Su): (embryonic stage 13, RNA in situ); (embryonic stage 14, RNA in situ); 2 more
- dmGlut (Dietary and metabolic glutamate transporter): (embryonic stage 17, RNA in situ) PMID:18255354
- dnd (dead end): (embryonic stage 15, immunohistochemistry) PMID:17919535; (embryonic stage 17, immunohistochemistry) PMID:17919535; 2 more
- dpp (decapentaplegic): (embryonic stage 17, RNA in situ) PMID:18068697; (embryonic stage 14, RNA in situ) PMID:18068697; 2 more
- dpy (dumpy): (embryonic stage 16, RNA in situ); (embryonic stage 15, RNA in situ); 2 more
- elB (elbow B): (embryonic stage 12, RNA in situ) PMID:12117809
- exp (expansion): (dorsal closure stage, immunohistochemistry) PMID:24973580; (embryonic stage 14, immunohistochemistry) PMID:25617778; 16 more
- kni (knirps): (embryonic stage 14, in situ reporter) PMID:12117809
- Lip1 (Lipase 1): (embryonic stage 15, RNA in situ); (embryonic stage 14, RNA in situ); 2 more
- Mad (Mothers against dpp): (embryonic stage 16, immunohistochemistry) PMID:18068697; (embryonic stage 14, immunohistochemistry) PMID:18068697; 2 more
- Mipp1 (Multiple inositol polyphosphate phosphatase 1): (embryonic stage 15, immunohistochemistry) PMID:26628373; (embryonic stage 14, immunohistochemistry) PMID:26628373; 4 more
- mmy (mummy): (embryonic stage 15, RNA in situ); (embryonic stage 13, RNA in situ); 2 more
- Nagk (N-acetylglucosamine kinase): (embryonic stage 13, RNA in situ); (embryonic stage 15, RNA in situ); 2 more
- obst-A (obstructor-A): (embryonic stage 16, RNA in situ); (embryonic stage 15, RNA in situ); 2 more
- obst-B (obstructor-B): (embryonic stage 16, RNA in situ); (embryonic stage 15, RNA in situ); 2 more
- Osi15 (Osiris 15): (embryonic stage 16, RNA in situ); (embryonic stage 13, RNA in situ); 2 more
- Osi20 (Osiris 20): (embryonic stage 14, RNA in situ); (embryonic stage 16, RNA in situ); 2 more
- Osi9 (Osiris 9): (embryonic stage 14, RNA in situ); (embryonic stage 13, RNA in situ); 2 more
- peb (pebbled): (embryonic stage 16, immunohistochemistry) PMID:10694415
- ppk19 (pickpocket 19): (embryonic stage 17, RNA in situ) PMID:12571352; (embryonic stage 16, RNA in situ) PMID:12571352
- ppk28 (pickpocket 28): (embryonic stage 16, RNA in situ) PMID:12571352; (embryonic stage 17, RNA in situ) PMID:12571352
- ppk7 (pickpocket 7): (embryonic stage 16, RNA in situ) PMID:12571352; (embryonic stage 17, RNA in situ) PMID:12571352
- Spn88Ea (Serpin 88Ea): (embryonic stage 13, RNA in situ); (embryonic stage 15, RNA in situ); 2 more
- Src42A (Src oncogene at 42A): (embryonic stage, immunohistochemistry) PMID:18305002
- stan (starry night): (embryonic stage 13, immunohistochemistry) PMID:19146847; (embryonic stage 14, immunohistochemistry) PMID:19146847; 1 more
- tpr (tracheal-prostasin): (embryonic stage 14, RNA in situ); (embryonic stage 13, RNA in situ); 2 more
- vri (vrille): (embryonic stage 13, immunohistochemistry) PMID:20507356
- wdp (windpipe): (embryonic stage 15, RNA in situ) PMID:11804792
- wgn (wengen): (embryonic stage 13, RNA in situ); (embryonic stage 16, RNA in situ); 2 more

Further genes annotated to more specific terms (2):
bnl, sty

Identifier: FBbt:00000265
Synonyms: dorsal trachea; inner segmental trachea; larval dorsal branch; small dorsal commissure
Parent terms: is a embryonic/larval tracheal section; is a primary tracheal branch
Child terms with annotated genes: embryonic/larval dorsal tracheal branch 1 (1); embryonic/larval dorsal tracheal branch 2 (2)
